Relations of Homo sapiens RNU4-1 in curated interaction databases, through Pathway Commons

RNU4-1 interacts with CDC5L (BioGRID) [PMID 17332742]; GEMIN5 (BioGRID) [PMID 23221635]; NUFIP1 (BioGRID) [PMID 26275778]; PRPF31 (BioGRID) [PMID 26275778]; RUVBL1 (BioGRID) [PMID 26275778]; SMN1 (BioGRID) [PMID 30165668]; SMN2 (BioGRID) [PMID 30165668]; SND1 (BioGRID) [PMID 17632523]; SNU13 (BioGRID) [PMID 26275778]; TRIM25 (BioGRID) [PMID 29117863]; ZMYND11 (BioGRID) [PMID 25263594]; ZNHIT3 (BioGRID) [PMID 26275778].